GO term: nuclear chromosome
Species: Candida parapsilosis CDC317
Database: Gene Ontology annotations
Description: A chromosome that encodes the nuclear genome and is found in the nucleus of a eukaryotic cell during the cell cycle phases when the nucleus is intact.
Identifier: GO:0000228
Parent terms: is a chromosome; part of nuclear lumen
Child terms with annotated genes: condensed nuclear chromosome (3); Swr1 complex (2); nucleolar chromatin (1); Ino80 complex (2); nuclear replication fork (7); Rpd3L-Expanded complex (4)
Aspect: cellular component
Evidence codes: IEA electronic annotation

Genes annotated directly: located in, IEA (5):
CPAR2_207660, HRR25, MEC1, PDS5, SNF5

Further genes annotated to more specific terms (18):
RPD31, CDC54, CPAR2_209900, CPAR2_602780, POL3, HYS2, CPAR2_107490, HTA3, DNA2, CPAR2_407680, SMT3, CPAR2_600580, POL30, CAC2, CPAR2_406290, CPAR2_106020, POL32, HOS2
